Phenotype: Bilateral vocal cord paresis
Species: Homo sapiens
Database: Human Phenotype Ontology gene annotations
Description: Decreased strength of the vocal fold on both sides.
Identifier: HP:0012822
Parent terms: is a Vocal cord paresis

Genes with this phenotype in their diseases (1):
- DST (dystonin): hereditary sensory and autonomic neuropathy type 6 (OMIM:614653, 1/3); lethal congenital contracture syndrome 12 (OMIM:621511, 1/1)
